gga-miR-12280-5p
Gallus gallus, miRDB v6.0

Method: targets predicted by MirTarget, scored from 50 to 100; a score above 80 is most likely real

Predicted targets, score 80 to 90 (56):
- ARF1 (ADP ribosylation factor 1)
- ATXN2 (ataxin 2)
- C5orf24 (C5orf24 homolog)
- CACHD1 (cache domain containing 1)
- CACNA1D (calcium voltage-gated channel subunit alpha1 D)
- CASC4 (cancer susceptibility candidate 4)
- CLASP2 (cytoplasmic linker associated protein 2)
- CLN5 (ceroid-lipofuscinosis, neuronal 5)
- COL22A1 (collagen type XXII alpha 1 chain)
- CREM (cAMP responsive element modulator)
- CSPG4B (chondroitin sulfate proteoglycan 4B)
- CUL4B (cullin 4B)
- CUTAL (cutA divalent cation tolerance like)
- DAB1 (DAB1, reelin adaptor protein)
- DDX3X (DEAD-box helicase 3X)
- DNAAF9 (dynein axonemal assembly factor 9)
- DPP6 (dipeptidyl peptidase like 6)
- EDEM2 (ER degradation enhancing alpha-mannosidase like protein 2)
- EGLN1 (egl-9 family hypoxia inducible factor 1)
- EIF4H (eukaryotic translation initiation factor 4H)
- ENTPD8 (ectonucleoside triphosphate diphosphohydrolase 8)
- EPHX1 (epoxide hydrolase 1)
- ETNK1 (ethanolamine kinase 1)
- GGH (gamma-glutamyl hydrolase)
- GIPC2 (GIPC PDZ domain containing family member 2)
- GPR146 (G protein-coupled receptor 146)
- HOMER1 (homer scaffolding protein 1)
- HOOK1 (hook microtubule tethering protein 1)
- HTATSF1 (HIV-1 Tat specific factor 1)
- INO80 (INO80 complex subunit)
- KCNJ2 (Potassium inwardly rectifying channel subfamily J member 2)
- MAP1A (microtubule associated protein 1A)
- MARCHF6 (membrane associated ring-CH-type finger 6)
- PCDH7 (protocadherin 7)
- PPP4R1 (protein phosphatase 4 regulatory subunit 1)
- PPT1 (palmitoyl-protein thioesterase 1)
- RASA2 (RAS p21 protein activator 2)
- ROR1 (receptor tyrosine kinase like orphan receptor 1)
- SEPTIN5 (septin 5)
- SLC6A6 (solute carrier family 6 member 6)
- SOCS4 (suppressor of cytokine signaling 4)
- SPPL2C (signal peptide peptidase like 2C)
- STK38 (serine/threonine kinase 38)
- STRBP (spermatid perinuclear RNA binding protein)
- STX19 (syntaxin 19)
- TBC1D23 (TBC1 domain family member 23)
- TBLX1 (transducin beta like X1)
- TDRD3 (tudor domain containing 3)
- TERT (telomerase reverse transcriptase)
- TLE4 (transducin like enhancer of split 4)
- TMEM263 (transmembrane protein 263)
- TPPP (tubulin polymerization promoting protein)
- TRPS1 (transcriptional repressor GATA binding 1)
- UBE2E2 (ubiquitin conjugating enzyme E2 E2)
- UBR3 (ubiquitin protein ligase E3 component n-recognin 3 (putative))
- UBXN2B (UBX domain protein 2B)

Predicted targets, score 90 to 100 (19):
SLC22A15, CENPW, TXNDC11, ERBIN, API5, RYR3, CCSER1, FNDC3B, PIK3R3, FHOD3, CADM3, STK39, IYD, ADAM12, CPT2, FSD1L, RPIA, ARMC1, ATG16L2

Transcript models since retired from RefSeq, score 80 or more (65):
- XM_003643032
- XM_004934543
- XM_004949224
- XM_004949225
- XM_015275241
- XM_015275390
- XM_015277606
- XM_015277608
- XM_015277610
- XM_015279011
- XM_015280094
- XM_015282353
- XM_015282354
- XM_015282357
- XM_015283042
- XM_015286046
- XM_015286810
- XM_015286820
- XM_015286826
- XM_015287292
- XM_015287293
- XM_015287294
- XM_015287295
- XM_015287296
- XM_015287297
- XM_015287298
- XM_015287299
- XM_015287300
- XM_015287301
- XM_015287355
- XM_015287524
- XM_015290941
- XM_015290942
- XM_015291661
- XM_015291728
- XM_015292116
- XM_015292975
- XM_015292976
- XM_015292977
- XM_015292978
- XM_015292979
- XM_015292980
- XM_015292981
- XM_015292982
- XM_015292983
- XM_015292984
- XM_015292985
- XM_015292986
- XM_015292988
- XM_015292989
- XM_015292990
- XM_015292991
- XM_015292992
- XM_015292993
- XM_015292994
- XM_015292997
- XM_015292999
- XM_015293000
- XM_015293002
- XM_015293005
- XM_015293090
- XM_015294155
- XM_015294156
- XM_015296083
- XM_420402
